positive regulation of heat generation (GO:0031652)
Homo sapiens, miEAA, GO Annotations indirect mature

microRNAs (97):
- hsa-miR-4510
- hsa-miR-3664-3p
- hsa-miR-4505
- hsa-miR-485-5p
- hsa-miR-6511a-5p
- hsa-miR-4711-5p
- hsa-miR-6086
- hsa-miR-5787
- hsa-miR-4478
- hsa-miR-6894-5p
- hsa-miR-665
- hsa-miR-7977
- hsa-miR-6785-5p
- hsa-miR-19b-3p
- hsa-miR-335-5p
- hsa-miR-7154-3p
- hsa-miR-4684-5p
- hsa-miR-7107-5p
- hsa-miR-6500-3p
- hsa-miR-4728-5p
- hsa-miR-6127
- hsa-miR-2467-3p
- hsa-miR-6515-5p
- hsa-miR-1910-3p
- hsa-miR-512-5p
- hsa-miR-4768-3p
- hsa-miR-30b-3p
- hsa-miR-6499-3p
- hsa-miR-4257
- hsa-miR-92a-2-5p
- hsa-miR-6827-3p
- hsa-miR-6134
- hsa-miR-6799-5p
- hsa-miR-6129
- hsa-miR-4725-3p
- hsa-miR-6797-5p
- hsa-miR-1233-5p
- hsa-miR-6779-5p
- hsa-miR-30d-5p
- hsa-miR-185-3p
- hsa-miR-4695-5p
- hsa-miR-7162-3p
- hsa-miR-6884-5p
- hsa-miR-4489
- hsa-miR-4433a-3p
- hsa-miR-762
- hsa-miR-6780a-5p
- hsa-miR-1827
- hsa-miR-1234-3p
- hsa-miR-510-5p
- hsa-miR-3937
- hsa-miR-7106-5p
- hsa-miR-4756-5p
- hsa-miR-4283
- hsa-miR-4492
- hsa-miR-6883-5p
- hsa-miR-6771-3p
- hsa-miR-5690
- hsa-miR-6872-5p
- hsa-miR-6780b-5p
- hsa-miR-6778-5p
- hsa-miR-6840-3p
- hsa-miR-3612
- hsa-miR-19a-3p
- hsa-miR-6133
- hsa-miR-5001-5p
- hsa-miR-1260b
- hsa-miR-3614-5p
- hsa-miR-1273h-5p
- hsa-miR-1224-3p
- hsa-miR-3689b-3p
- hsa-miR-340-3p
- hsa-miR-1260a
- hsa-miR-199a-5p
- hsa-miR-7160-5p
- hsa-miR-149-3p
- hsa-miR-3151-5p
- hsa-miR-6516-5p
- hsa-miR-7854-3p
- hsa-miR-3689c
- hsa-miR-650
- hsa-miR-377-5p
- hsa-miR-3689a-3p
- hsa-miR-1249-5p
- hsa-miR-6783-5p
- hsa-miR-5004-5p
- hsa-miR-4498
- hsa-miR-5196-5p
- hsa-miR-4271
- hsa-miR-1321
- hsa-miR-3929
- hsa-miR-6130
- hsa-miR-455-3p
- hsa-miR-4739
- hsa-miR-4747-5p
- hsa-miR-4779
- hsa-miR-4537
